Organism: Homo sapiens
Source: Enrichr library Rare Diseases GeneRIF Gene Lists
Set type: genes associated with a disease
Resource: https://www.ncbi.nlm.nih.gov/gene/about-generif

Genes (57):
- SLC4A4 (solute carrier family 4 member 4)
- MEIS1 (Meis homeobox 1)
- OTX1 (orthodenticle homeobox 1)
- MAFA (MAF bZIP transcription factor A)
- LTBP2 (latent transforming growth factor beta binding protein 2)
- TRPM3 (transient receptor potential cation channel subfamily M member 3)
- OCRL (OCRL inositol polyphosphate-5-phosphatase)
- ACTR2 (actin related protein 2)
- GLC3C (glaucoma 3, primary congenital, C)
- GJA8 (gap junction protein alpha 8)
- GNAQ (G protein subunit alpha q)
- TIE1 (tyrosine kinase with immunoglobulin like and EGF like domains 1)
- TBK1 (TANK binding kinase 1)
- PITX2 (paired like homeodomain 2)
- TP63 (tumor protein p63)
- FOXD3 (forkhead box D3)
- FBN1 (fibrillin 1)
- POMGNT1 (protein O-linked mannose N-acetylglucosaminyltransferase 1 (beta 1,2-))
- TYR (tyrosinase)
- RIGI (RNA sensor RIG-I)
- FOXE3 (forkhead box E3)
- NDP (norrin cystine knot growth factor NDP)
- ANG (angiogenin)
- OPTN (optineurin)
- PAX6 (paired box 6)
- WDR36 (WD repeat domain 36)
- MMP8 (matrix metallopeptidase 8)
- ADRB2 (adrenoceptor beta 2)
- PXDN (peroxidasin)
- SLC4A11 (solute carrier family 4 member 11)
- PYCR1 (pyrroline-5-carboxylate reductase 1)
- OVOL2 (ovo like zinc finger 2)
- TEK (TEK receptor tyrosine kinase)
- NF1 (neurofibromin 1)
- MYOC (myocilin)
- MMP19 (matrix metallopeptidase 19)
- SRD5A3 (steroid 5 alpha-reductase 3)
- COL1A1 (collagen type I alpha 1 chain)
- WFS1 (wolframin ER transmembrane glycoprotein)
- MAF (MAF bZIP transcription factor)
- CHRDL1 (chordin like 1)
- GJA1 (gap junction protein alpha 1)
- TRPV4 (transient receptor potential cation channel subfamily V member 4)
- RDH12 (retinol dehydrogenase 12)
- CRB1 (crumbs cell polarity complex component 1)
- TMEM98 (transmembrane protein 98)
- TDRD7 (tudor domain containing 7)
- KCNV2 (potassium voltage-gated channel modifier subfamily V member 2)
- GLC3B (glaucoma 3, primary infantile, B)
- GLIS3 (GLIS family zinc finger 3)
- EPHA2 (EPH receptor A2)
- CYP1B1 (cytochrome P450 family 1 subfamily B member 1)
- LAMB2 (laminin subunit beta 2)
- ADAMTSL1 (ADAMTS like 1)
- OTX2 (orthodenticle homeobox 2)
- GRHL2 (grainyhead like transcription factor 2)
- FOXC1 (forkhead box C1)

Set: Glaucoma congenital
